XPR1 (Homo sapiens): relations recorded in curated interaction databases

XPR1 interacts with ACTB (IntAct/BioGRID) [PMID 26496610]; AFDN (BioGRID) [PMID 34079125]; AMOT (IntAct/BioGRID) [PMID 24255178]; APLNR (IntAct/BioGRID) [PMID 28514442, 33961781]; ARL13B (BioGRID) [PMID 35844135]; ATF2 (BIND) [PMID 15546613]; B4GAT1 (IntAct/BioGRID) [PMID 28514442, 33961781]; BACE2 (BioGRID) [PMID 33961781]; C11orf52 (BioGRID) [PMID 34079125]; C19orf38 (BioGRID) [PMID 33961781]; C3orf52 (BioGRID) [PMID 33961781]; CD226 (BioGRID) [PMID 33961781]; CD79B (IntAct/BioGRID) [PMID 28514442, 33961781]; CDC42 (BioGRID) [PMID 31871319]; CEACAM21 (IntAct/BioGRID) [PMID 26186194, 28514442, 33961781]; CFTR (IntAct) [PMID 36012204]; CLTC (IntAct/BioGRID) [PMID 26496610]; CMKLR1 (BioGRID) [PMID 33961781]; CTLA4 (BioGRID) [PMID 33961781]; DBN1 (IntAct/BioGRID) [PMID 26496610]; DGCR2 (BioGRID) [PMID 33961781]; DIRAS3 (BioGRID) [PMID 34079125]; DKKL1 (IntAct/BioGRID) [PMID 28514442, 33961781]; DNAJC1 (BioGRID) [PMID 33957083]; DNAJC5 (BioGRID) [PMID 33957083].
XPR1 interacts with DNAJC5B (BioGRID) [PMID 33957083]; E2F1 (BIND) [PMID 11799066, 11799067, 15706352, 15731768]; E2F2 (BIND) [PMID 15706352]; E2F3 (BIND) [PMID 15706352]; E2F4 (BIND) [PMID 11799066, 11799067, 15525513, 15706352, 15782160, 15861133]; EBAG9 (BioGRID) [PMID 34079125]; EFNA4 (BioGRID) [PMID 33961781]; EGR2 (BIND) [PMID 11909874]; EGR3 (BIND) [PMID 11909874]; ELAVL1 (BioGRID) [PMID 19322201]; EPB41L4A (BioGRID) [PMID 34079125]; ESR1 (IntAct/BioGRID) [PMID 31527615]; FAF2 (IntAct/BioGRID) [PMID 26186194, 28514442, 33961781]; FGFR2 (IntAct/BioGRID) [PMID 28514442, 33961781, 35384245]; FLOT1 (BioGRID) [PMID 34079125]; FOXM1 (BIND) [PMID 15654331]; GAK (IntAct/BioGRID) [PMID 26496610]; GJD3 (BioGRID) [PMID 34079125]; GOLT1B (IntAct/BioGRID) [PMID 26496610]; GPR182 (BioGRID) [PMID 33961781]; HNF4A (BIND) [PMID 14988562]; JARID2 (BIND) [PMID 15542826]; JUN (BIND) [PMID 15546613]; KCNA2 (BioGRID) [PMID 33961781]; KCNK3 (IntAct) [PMID 36012204].
XPR1 interacts with KDM5A (BIND) [PMID 15949438]; KIDINS220 (IntAct/BioGRID) [PMID 28514442, 33961781]; KIF5B (IntAct/BioGRID) [PMID 26496610]; KRAS (IntAct/BioGRID) [PMID 30194290, 34079125]; LAMP1 (BioGRID) [PMID 34079125]; LAMP2 (BioGRID) [PMID 34079125]; LAMP3 (BioGRID) [PMID 34079125]; LCK (BioGRID) [PMID 34079125]; LYN (BioGRID) [PMID 34079125]; MAGEA8 (BioGRID) [PMID 33961781]; MBD1 (BIND) [PMID 14633992]; MECP2 (BIND) [PMID 14633992]; MED6 (BIND) [PMID 15808511]; MYORG (BioGRID) [PMID 33961781]; NLGN3 (BioGRID) [PMID 33961781]; NRAS (IntAct/BioGRID) [PMID 30194290]; NTRK1 (BioGRID) [PMID 25921289]; NTRK2 (IntAct/BioGRID) [PMID 35384245]; NUP155 (BioGRID) [PMID 34079125]; OCLN (BioGRID) [PMID 34079125]; OR10H2 (BioGRID) [PMID 33961781]; PARP1 (BIND) [PMID 15808511]; PBXIP1 (BioGRID) [PMID 33961781]; PDCD1 (IntAct/BioGRID) [PMID 28514442, 33961781]; POLR2A (BIND) [PMID 15899964].
XPR1 interacts with PTGIR (IntAct/BioGRID) [PMID 28514442, 33961781]; PTH2R (BioGRID) [PMID 33961781]; PTPN3 (BioGRID) [PMID 28675297]; RAB35 (BioGRID) [PMID 34079125]; RAB5C (IntAct/BioGRID) [PMID 26496610]; RAB7A (IntAct/BioGRID) [PMID 26496610]; RAC1 (BioGRID) [PMID 31871319]; RAC2 (BioGRID) [PMID 31871319]; RAC3 (BioGRID) [PMID 31871319]; RB1 (BIND) [PMID 15949438]; RBL2 (BIND) [PMID 15525513, 15861133]; RHOA (BioGRID) [PMID 31871319]; RHOB (BioGRID) [PMID 31871319, 34079125]; RHOBTB1 (BIND) [PMID 15949438]; RHOC (BioGRID) [PMID 31871319]; RHOD (BioGRID) [PMID 31871319]; RHOF (BioGRID) [PMID 31871319]; RHOG (BioGRID) [PMID 31871319]; RHOH (BioGRID) [PMID 31871319]; RHOJ (BioGRID) [PMID 31871319]; RHOQ (BioGRID) [PMID 31871319]; RHOT2 (IntAct/BioGRID) [PMID 28514442, 33961781]; RHOU (BioGRID) [PMID 31871319]; RHOV (BioGRID) [PMID 31871319]; RND1 (BioGRID) [PMID 31871319].
XPR1 interacts with RND2 (BioGRID) [PMID 31871319]; RND3 (BioGRID) [PMID 31871319]; RNF19B (IntAct/BioGRID) [PMID 28514442, 33961781]; RYK (IntAct/BioGRID) [PMID 33961781, 35384245]; SLC15A1 (IntAct/BioGRID) [PMID 28514442, 33961781]; SLC3A2 (BioGRID) [PMID 33961781]; SLC4A2 (IntAct/BioGRID) [PMID 28514442, 33961781]; SMARCA4 (BIND) [PMID 15780937]; SNX27 (BioGRID) [PMID 34315543]; STX4 (BioGRID) [PMID 34079125]; STX6 (BioGRID) [PMID 34079125]; STX7 (BioGRID) [PMID 34079125]; SYNE3 (BioGRID) [PMID 34079125]; TACC3 (IntAct/BioGRID) [PMID 26496610]; TAF1 (BIND) [PMID 15899964, 15988478]; TGOLN2 (IntAct/BioGRID) [PMID 26186194, 28514442, 33961781]; THRA (BIND) [PMID 15808511]; TMEM74 (BioGRID) [PMID 33961781]; TMEM9 (BioGRID) [PMID 33961781]; TNFRSF1A (IntAct/BioGRID) [PMID 28514442, 33961781]; TRIM25 (BioGRID) [PMID 29117863]; TRIM67 (BioGRID) [PMID 36215168]; TTYH1 (BioGRID) [PMID 33961781]; UPK1A (IntAct/BioGRID) [PMID 28514442]; UTRN (BioGRID) [PMID 35271311].
XPR1 interacts with VAPA (IntAct/BioGRID) [PMID 26496610]; VIRMA (BioGRID) [PMID 29507755]; VSIG1 (IntAct/BioGRID) [PMID 28514442, 33961781]; VSIG4 (IntAct/BioGRID) [PMID 26186194, 28514442, 33961781]; VSTM1 (BioGRID) [PMID 33961781]; ZBTB33 (BIND) [PMID 15543138]; ZFPL1 (BioGRID) [PMID 34079125]; ZNF585A (BioGRID) [PMID 26496610].